# apical dendrite (GO:0097440)

Organism: Rattus norvegicus
Source: miEAA, GO Annotations indirect mature

microRNAs (2):
rno-miR-181d-3p, rno-miR-26a-5p
